positive regulation of presynapse assembly
Caenorhabditis elegans, Gene Ontology annotations

Any process that activates or increases the frequency, rate or extent of presynapse assembly.

Identifier: GO:1905608
Synonyms: positive regulation of presynapse biogenesis; positive regulation of presynaptic terminal assembly; up regulation of presynapse assembly; up regulation of presynapse biogenesis; up regulation of presynaptic terminal assembly; up-regulation of presynapse assembly
Parent terms: is a positive regulation of cellular component organization; is a regulation of presynapse assembly
Regulates: positively regulates presynapse assembly
Aspect: biological process
Evidence codes: IMP mutant phenotype

Genes annotated directly (3):
- rpm-1 (E3 ubiquitin-protein ligase rpm-1): involved in, IMP PMID:19737525
- syd-2 (Liprin-alpha): involved in, IMP (happens during nematode larval development; occurs in RME) PMID:26074078
- unc-104 (Kinesin-like protein unc-104): involved in, IMP (happens during nematode larval development; occurs in RME) PMID:26074078
